GO term: enzyme-substrate adaptor activity
Species: Gallus gallus
Database: Gene Ontology annotations
Description: An adaptor that brings together an enzyme and its substrate. Adaptors recruit the substrate to its enzyme, thus contributing to substrate selection and specificity.
Identifier: GO:0140767
Parent terms: is a protein-macromolecule adaptor activity
Child terms with annotated genes: protein ADP-ribosyltransferase-substrate adaptor activity (3); ubiquitin-like ligase-substrate adaptor activity (102)
Aspect: molecular function
Evidence codes: IBA biological aspect of ancestor; IEA electronic annotation; ISS sequence or structural similarity

Genes annotated directly (4):
- ANAPC7 (anaphase promoting complex subunit 7): enables, IBA; IEA
- MAPKAP1 (mitogen-activated protein kinase associated protein 1): enables, ISS; IEA
- PPP2R2D (protein phosphatase 2 regulatory subunit Bdelta): enables, IEA; ISS
- QTRT2 (queuine tRNA-ribosyltransferase accessory subunit 2): enables, IEA; ISS

Genes annotated directly: enables, IEA (7):
- A1CF (APOBEC1 complementation factor)
- EME2 (essential meiotic structure-specific endonuclease subunit 2)
- GFI1 (growth factor independent 1 transcriptional repressor)
- MAGI3 (membrane associated guanylate kinase, WW and PDZ domain containing 3)
- RBM47 (RNA binding motif protein 47)
- RPTOR (regulatory associated protein of MTOR complex 1)
- SKP2 (S-phase kinase associated protein 2)

Genes annotated directly: enables, IBA (5):
ADRM1 CDC16 CDC23 CDC27 CDC50A

Further genes annotated to more specific terms (104):
- A0A8V0ZH27
- AMBRA1 (autophagy and beclin 1 regulator 1)
- ANKRD9 (ankyrin repeat domain 9)
- APPBP2 (amyloid beta precursor protein binding protein 2)
- ARRDC1 (arrestin domain containing 1)
- ARRDC4 (arrestin domain containing 4)
- ASB1 (ankyrin repeat and SOCS box containing 1)
- ASB11 (ankyrin repeat and SOCS box containing 11)
- ASB7 (ankyrin repeat and SOCS box containing 7)
- ASB9 (ankyrin repeat and SOCS box containing 9)
- AXIN1 (axin 1)
- CCNF (cyclin F)
- CDK5RAP3 (CDK5 regulatory subunit associated protein 3)
- CRBN (cereblon)
- DCAF1 (DDB1 and CUL4 associated factor 1)
- DCAF12L2 (DDB1 and CUL4 associated factor 12 like 2)
- DCAF13 (DDB1 and CUL4 associated factor 13)
- DET1 (de-etiolated homolog 1 (Arabidopsis))
- DTX3L (deltex E3 ubiquitin ligase 3L)
- FBXL15 (F-box and leucine rich repeat protein 15)
- FBXL16 (F-box and leucine rich repeat protein 16)
- FBXL18 (F-box and leucine rich repeat protein 18)
- FBXL2 (F-box and leucine rich repeat protein 2)
- FBXL20 (F-box and leucine rich repeat protein 20)
- FBXL21 (F-box and leucine rich repeat protein 21)
- FBXL22 (F-box and leucine-rich repeat protein 22)
- FBXL8 (F-box and leucine rich repeat protein 8)
- FBXO11 (F-box protein 11)
- FBXO22 (F-box protein 22)
- FBXO28 (F-box protein 28)
- FBXO3 (F-box protein 3)
- FBXO31 (F-box protein 31)
- FBXO38 (F-box protein 38)
- FBXO42 (F-box protein 42)
- FBXO45 (F-box protein 45)
- FBXO46 (F-box protein 46)
- FBXO48 (F-box protein 48)
- FBXO7 (F-box protein 7)
- FBXW7 (F-box and WD repeat domain containing 7)
- FBXW8 (F-box and WD repeat domain containing 8)
- FEM1A (fem-1 homolog A)
- FEM1B (fem-1 homolog B)
- FEM1C (fem-1 homolog C)
- FZR1 (fizzy/cell division cycle 20 related 1)
- GAN (gigaxonin)
- HERPUD1 (homocysteine inducible ER protein with ubiquitin like domain 1)
- HPF1 (histone PARylation factor 1)
- IVNS1ABP (influenza virus NS1A binding protein)
- KBTBD12 (kelch repeat and BTB domain containing 12)
- KBTBD2 (kelch repeat and BTB domain containing 2)
- KBTBD3 (kelch repeat and BTB domain containing 3)
- KBTBD8 (kelch repeat and BTB domain containing 8)
- KCTD10 (potassium channel tetramerization domain containing 10)
- KCTD17 (potassium channel tetramerization domain containing 17)
- KLHDC1 (kelch domain containing 1)
- KLHDC10 (kelch domain containing 10)
- KLHDC2 (kelch domain containing 2)
- KLHDC3 (kelch domain containing 3)
- KLHL1 (kelch like family member 1)
- KLHL10 (kelch like family member 10)
- KLHL11 (kelch like family member 11)
- KLHL15 (kelch like protein 15)
- KLHL17 (kelch like family member 17)
- KLHL18 (kelch like family member 18)
- KLHL2 (kelch like family member 2)
- KLHL20 (kelch like family member 20)
- KLHL21 (kelch like family member 21)
- KLHL22 (kelch like family member 22)
- KLHL23 (kelch like family member 23)
- KLHL24 (kelch like family member 24)
- KLHL26 (kelch like family member 26)
- KLHL29 (kelch like family member 29)
- KLHL3 (kelch like family member 3)
- KLHL30 (kelch like family member 30)
- KLHL36 (kelch like family member 36)
- KLHL38 (kelch like family member 38)
- KLHL40 (kelch like family member 40)
- KLHL5 (kelch like family member 5)
- KLHL6 (kelch like family member 6)
- KLHL7 (kelch like family member 7)
- KLHL9 (kelch like family member 9)
- LOC419074 (F-box/WD repeat-containing protein 7)
- LOC428319 (kelch-like protein 23-like)
- LRRC58 (leucine rich repeat containing 58)
- LZTR1 (leucine zipper like transcription regulator 1)
- NMNAT2 (nicotinamide nucleotide adenylyltransferase 2)
- PAQR3 (progestin and adipoQ receptor family member 3)
- PCMTD1 (protein-L-isoaspartate (D-aspartate) O-methyltransferase domain containing 1)
- PDCD6 (programmed cell death 6)
- PEF1 (penta-EF-hand domain containing 1)
- PEX11G (peroxisomal biogenesis factor 11 gamma)
- POLL (DNA polymerase lambda)
- RAB40B (RAB40B, member RAS oncogene family)
- SEL1L (SEL1L ERAD E3 ligase adaptor subunit)
- SH3BGRL (SH3 domain binding glutamate rich protein like)
- SMAD6 (SMAD family member 6)
- SOCS2 (suppressor of cytokine signaling 2)
- SOCS7 (suppressor of cytokine signaling 7)
- SPSB1 (splA/ryanodine receptor domain and SOCS box containing 1)
- SPSB4 (splA/ryanodine receptor domain and SOCS box containing 4)
- TRAF7 (TNF receptor associated factor 7)
- TRIM55 (tripartite motif containing 55)
- UBR4 (ubiquitin protein ligase E3 component n-recognin 4)
- WDR77 (WD repeat domain 77)
